GeneRIF Biological Term Annotations
Organism: Homo sapiens
Source: Harmonizome
Statements describing functions of genes distilled from biomedical publications

BRAF, BRCA1, BRCA2, CD44, PTPN1 (asscoiated)
CD38, NOTCH1 (richter)
CASP3, MPO (mpomediated)
APP, BMP7, FST, GREM1, LHCGR, NOG (drm)
MIR491, SMAD3 (mir491mediated)
ATR, CDK1, CDKN1A, ELAVL1 (cdk1related)
PPA1, PPP1R42 (ppp1r42; protein phosphatase 1, regulatory subunit 42.  (NCBI Entrez Gene Database, 286187))
IGFBP2, ITGA5 (igfbp2induced)
HSPA1A, MTOR (lglutamine)
HSPA1A, HSPA6, TNIP1 (hspa6; heat shock 70kDa protein 6 (HSP70B').  (NCBI Entrez Gene Database, 3310))
NR1I2, SLCO1A2, SLCO1B1, SLCO1B3, SLCO2B1 (slco2b1; solute carrier organic anion transporter family, member 2B1. This locus encodes a member of the organic anion-transporting polypeptide family of membrane proteins. The protein encoded by this locus may function in regulation of placental uptake of sulfated steroids. Alternatively spliced transcript variants have been described. [provided by RefSeq, Nov 2010] (NCBI Entrez Gene Database, 11309))
GPX2, NFE2L2 (gigpx)
SLC9A1, TESC (chp3)
MIR125B1, STARD13 (prometastasis)
GNAS, JAG1, JAG2, NOTCH1, NOTCH3 (cof)
ADRB2, APP, IAPP, IL1RN, SNCA (ensembles)
ERBB2, ERBB3 (nkg2dhistocompatibility)
APOBEC3G, CNOT1, DDX6 (mirnatargeted)
FOXP2, PLAUR, SRPX2 (speechrelated)
SERPINF1, TNFAIP6, VCAN (habinding)
BRAF, KRAS, OCRL, RAB8A (reviewes)
MAMLD1, SRD5A2 (hypospadia; a urethral opening located below the normal location; in males, the opening is usually on the ventral surface of the penis, and in females, the opening is usually in the vagina (Mammalian Phenotype Ontology, MP_0003124))
MTOR, PKM (serinedepleted)
ABCA1, APOB (apoblipoprotein)
DDIT3, MAPK8, SP1, TNFRSF10B (dr5trailr2)
TAS1R1, TAS1R3 (nonorthosteric)
ANXA2, CERK, CPTP, S100A10 (c1p)
ARPC4, CORO1C (coronins)
NR1H2, NR1H3 (lxractivating)
GAK, HLA-DRA (rs3129882)
